# ZNF540 (zinc finger protein 540)

Organism: Homo sapiens
Source: ChEA3 tissue library, upper GI
Content: genes co-expressed with the factor in samples of this tissue

Co-expressed genes (300):
FABP5P2, EEF1GP8, RPL34P1, RP11-270C12.3, NDST4, RPS2P24, AP000361.2, RPL7AP34, RP11-16E23.4, ZNF415, RP11-106J23.1, RPL12P23, RPL5P11, CTD-2651B20.2, CYS1, RBM17P3, NRBF2P4, TRAV39, PDE11A, CYP51A1P3, SURF2, TMEM100, SNCG, HLA-DRB6, MIA,
RP11-572F4.1, ZSCAN4, RP11-140L24.3, RIMKLBP2, SPRY4, ATP1B4, PMS2CL, CICP22, RPL12P16, ZSCAN32, POGLUT2, FAM50B, SLC25A46, SLC6A2, MYADML, FRG1GP, ACAN, BGLAP, UTP14C, ZBTB46, NOP56P1, CLVS1, CCDC102A, MAP2K4P1, CDH9,
RPL5P14, APOC1P1, RPS20P22, LRGUK, NBPF25P, ILKAP, SLCO1C1, HEATR6, CYP2D7, TEX56P, RP11-706O15.8, TXLNG, NT5C3A, ZBTB38, ENTPD2, BRI3BPP1, CNTNAP1, SHISA7, PLA2G5, C19orf47, RGR, RPL35P2, SVEP1, TMEM234, MCTS2,
LYSMD4, ACRV1, ARMH3, CLCF1, ANAPC13, SLC25A27, ASPSCR1, SLC26A7, RP5-1028K7.3, RRAGD, RP11-159H22.1, SSH2, PMPCB, AC254788.1, GS1-124K5.2, TMSB10P2, TGFBR3, BCL2, ABHD13, PECR, SMIM13, RFX1, CSNK1A1L, PRSS36, SLC35A5,
NELFCD, SIRPB1, RHOBTB1, RP11-324J13.1, CLEC2D, NLRP12, RP11-734J24.1, EPHA10, NMUR1, METTL1, SDR16C6P, ADGRF5P1, ANKDD1A, ZNF329, RP13-228J13.5, RPL21P47, RP11-351O1.3, SMAD7, AKR1B1P7, ENGASE, ELMO1, RPSA2, POTEJ, MGARP, CHIT1,
RP11-530A18.1, ARL10, RP11-883G10.1, FGF18, RP11-244E17.1, KCTD6, HSPA12A, NBPF2P, RP11-15H20.8, CDH12P4, RFFL, FITM2, GNB1L, TFAM, TESPA1, DKK3, DENND4B, ACADM, RPL7AP31, MESP1, DAP3P1, RP11-624D20.1, TTLL3, RP11-1212A22.7, AIPL1,
NONOP2, PLAAT4, P4HTM, AREL1, XXBAC-B562F10.12, PRIMA1, RP11-289K10.1, PSMB5, SEMA3A, BORCS5, PAIP2B, NT5M, TCEAL6, TNFSF13B, STBD1, BANF1P3, SNX21, GUCY1B1, ZNF429, RP11-162A12.3, PCDHA14, TAFA2, TMEM171, RP5-837I24.1, OR13I1P,
SCAND1, MTFR1L, PCDH11X, RPL13AP23, ATXN7L1, KRT42P, RP11-544O24.2, KLF7, GFI1B, RPL12P6, HCN1, LRRC4, CDKL1, RP11-701H24.9, SNTB2, ZNF587P1, DCAF1, IFIT5, SHCBP1L, TLR10, CDH12P1, CDH12P3, RP11-974F13, CDKL5, RLF,
RPL24P4, FIGN, RPS7P14, SMIM3, DNAJC24, FMNL2, NDUFA6, ARHGEF2, RECK, DIP2C, DRAXIN, SLC16A10, HGFAC, TERB2, PTPRE, FOXRED1, OXLD1, SLC16A12, RP11-974F13.1, SPSB4, AC005086.2, SPRYD7, STIMATE-MUSTN1, DZANK1, MTND4P30,
PUS10, BLOC1S5, USO1, BICDL1, VKORC1, CDKN1B, SPMIP5, CH17-260O16.1, PCCB, UPF3AP1, TMEM169, PPP2R5A, LYRM9, BBS7, RPL14P1, RBMX, PIP5KL1, TCEANC, ARGFXP1, MUS81, POT1, MMP2, EIF2S2P4, RP11-719K4.3, C22orf42,
NF1P12, XXBAC-BPG181M17.5, OR5C1, RPS7P10, LRRC37A5P, RPL10AP3, RP11-447H19.3, HSD17B12, NT5DC2, MTCO1P14, PIRT, CTD-2647E9.1, RP11-554L12.2, PPIHP1, SLITRK6, GS1-44D20.1, RP11-10L12.2, SCARB1, RPL14P5, PTH2R, KLHL10, APH1B, AFTPH, C4orf50, KRTAP1-5,
SLC25A5P2, FAM133A, SYT13, BTNL2, RP11-730A19.5, C6orf136, TMEM240, RPL4P6, HESX1, SPSB3, LY6G5C, PRELID1P1, RP11-613E4.5, HMSD, MEIS2, OTUD6B, RP11-64K12.1, SARDH, RP11-568G11.4, BLM, PPRC1, LIPN, WDTC1, PRKAR1B, FKBP4P1
